Organism: Homo sapiens
Source: Harmonizome
protein subcellular localization evidence scores by manual literature curation

chromosome, centromeric core domain: RCC2
  The innermost portion of the centromeric region of a chromosome, encompassing the core region of a chromosome centromere and the proteins that bind to it. (Gene Ontology, GO_0034506)
respiratory chain complex iv: COXFA4, COX4I2, COX6A1, COX6A2
  A part of the respiratory chain, containing the 13 polypeptide subunits of cytochrome c oxidase, including cytochrome a and cytochrome a3. Catalyzes the oxidation of reduced cytochrome c by dioxygen (O2). (Gene Ontology, GO_0045277)
schwann cell microvillus: EZR
  Small finger-like extension of a Schwann cell that contacts the nodal membrane. (Gene Ontology, GO_0097454)
tertiary granule membrane: SLC11A1
  The lipid bilayer surrounding a tertiary granule. (Gene Ontology, GO_0070821)
outer acrosomal membrane: ZP3, EQTN
  The acrosomal membrane region that underlies the plasma membrane of the sperm. This membrane fuses with the sperm plasma membrane as part of the acrosome reaction. (Gene Ontology, GO_0002081)
eukaryotic translation initiation factor 2 complex: EIF2A, EIF2S2, EIF2S1
  Complex of three heterogeneous polypeptide chains, that form a ternary complex with initiator methionyl-tRNA and GTP. This ternary complex binds to free 40S subunit, which subsequently binds the 5' end of mRNA. (Gene Ontology, GO_0005850)
traf2-gstp1 complex: GSTP1
  A protein complex comprising tumor necrosis factor (TNF) receptor-associated factor 2 (TRAF2) and glutathione S-transferase pi 1 (GSTP1). This complex is thought to disrupt the TNF signaling cascade, thus down-regulating inflammatory responses. (Gene Ontology, GO_0097057)
host intracellular organelle: BICD1, TMEM229A
  Organized structure of distinctive morphology and function, occurring within the host cell. Includes the nucleus, mitochondria, plastids, vacuoles, vesicles, ribosomes and the cytoskeleton. Excludes the plasma membrane. The host is defined as the larger of the organisms involved in a symbiotic interaction. (Gene Ontology, GO_0033647)
lipid tube: BIN1
  A macromolecular complex that contains a tube of lipid surrounded by a protein coat. (Gene Ontology, GO_0060987)
collagen type xiii trimer: COL13A1
  A collagen homotrimer of alpha1(XIII) chains; type XIII collagen triple helices span the plasma membrane. (Gene Ontology, GO_0005600)
stn1-ten1 complex: CTC1, STN1
  A nuclear telomere cap complex that is formed by the association of the Stn1 and Ten1 proteins with telomeric DNA; in some species a third protein is present. (Gene Ontology, GO_0070188)
ubc13-uev1a complex: PEDS1-UBE2V1, PEDS1, UBE2N
  A heterodimeric ubiquitin conjugating enzyme complex that catalyzes assembly of K63-linked polyubiquitin chains and is involved in NF-kappaB activation. In humans at least, the complex comprises the ubiquitin-conjugating enzyme UBC13 and ubiquitin-conjugating enzyme variant 1A (UEV1A). (Gene Ontology, GO_0035370)
dubm complex: ATXN7L3, ENY2
  A protein complex that forms part of SAGA-type complexes SAGA and SLIK, and mediates deubiquitination of histone H2B. In S. cerevisiae, the DUBm consists of the proteins Ubp8p, Sgf11p, Sus1p, and Sgf73p. (Gene Ontology, GO_0071819)
histone locus body: ZC3H8, ELL, ICE2, ICE1
  A nuclear body associated with the histone gene locus that is thought to contain all of the factors necessary for histone mRNA transcription and pre-mRNA processing. In Drosophila, U7 snRNP is located in the histone locus body rather than the distinct Cajal body. (Gene Ontology, GO_0035363)
beta-catenin-tcf7l2 complex: CTNNB1, TCF7L2
  A protein complex that contains beta-catenin and TCF7L2 (TCF4), binds to the TCF DNA motif within a promoter element, and is involved in the regulation of WNT target gene transcription. (Gene Ontology, GO_0070369)
cell body fiber: SACS, SPTBN4, HTR2A, KCNJ11, ASS1
  A neuron projection that is found in unipolar neurons and corresponds to the region between the cell body and the point at which the single projection branches. (Gene Ontology, GO_0070852)
centrosomal corona: CLASP1
  An amorphous structure surrounding the core of the centrosome, from which microtubules are nucleated; contains gamma-tubulin. (Gene Ontology, GO_0031592)
integrin alpha9-beta1 complex: ITGA9, ITGB1
  An integrin complex that comprises one alpha9 subunit and one beta1 subunit. (Gene Ontology, GO_0034679)
neuronal ribonucleoprotein granule: UHMK1, PQBP1
  A ribonucleoprotein complex that is found in the cytoplasm of axons and dendrites, and transports translationally silenced mRNAs to dendritic synapses, where they are released and translated in response to specific exogenous stimuli. (Gene Ontology, GO_0071598)
picln-sm protein complex: SNRPD3, SNRPD2, SNRPD1, CLNS1A, SNRPF, SNRPE
  A protein complex that contains pICln (CLNS1A) and several Sm proteins, including SmD1, SmD2, SmE, SmF, and SmG. (Gene Ontology, GO_0034715)
cone cell pedicle: SLC32A1
  A specialized axon terminus which is produced by retinal cone cells. Pedicles are large, conical, flat end-feet (8-10 micrometers diameter) of the retinal cone axon that lie more or less side by side on the same plane at the outer edge of the outer plexiform layer (OPL). (Gene Ontology, GO_0044316)
protein phosphatase type 1 complex: SHOC2, PPP1R9B, PPP1CB, PPP1CA, PPP1R3B, PPP1R15B
  A protein complex that possesses magnesium-dependent protein serine/threonine phosphatase (AMD phosphatase) activity, and consists of a catalytic subunit and one or more regulatory subunits that dictates the phosphatase's substrate specificity, function, and activity. (Gene Ontology, GO_0000164)
crd-mediated mrna stability complex: SYNCRIP, YBX1, HNRNPU, DHX9, IGF2BP1, CSDE1
  A protein complex that binds to, and promotes stabilization of, mRNA molecules containing the coding region instability determinant (CRD). In human, IGF2BP1 and at least four additional proteins: HNRNPU, SYNCRIP, YBX1, and DHX9. (Gene Ontology, GO_0070937)
smad2-smad3 protein complex: SMAD2, SMAD3
  A heteromeric SMAD protein complex that contains SMAD2 and SMAD3. (Gene Ontology, GO_0071144)
garp complex: VPS53, VPS54
  A quatrefoil tethering complex required for retrograde traffic from the early endosome back to the late Golgi and biogenesis of cytoplasmic vesicles. (Gene Ontology, GO_0000938)
nuclear cap binding complex: NCBP1, NCBP2, NCBP2L
  A conserved heterodimeric protein complex that binds to the 5' terminal cap structure m7G(5')ppp(5')N of nascent eukaryotic RNA polymerase II transcripts such as pre-mRNA and U snRNA. The consists of proteins known as CBP20 and CBP80, binds to cap structures in the nucleus, and is involved in pre-mRNA splicing, 3'-end formation, and RNA nuclear export. (Gene Ontology, GO_0005846)
lateral loop: SIRT2, DLG1, PALS1, STX4, CDH1
  Non-compact myelin located adjacent to the nodes of Ranvier in a myelin segment. These non-compact regions include cytoplasm from the cell responsible for synthesizing the myelin. Lateral loops are found in the paranodal region adjacent to the nodes of Ranvier, while Schmidt-Lantermann clefts are analogous structures found within the compact myelin internode. (Gene Ontology, GO_0043219)
dendritic spine membrane: SHISA9, GPER1, ITGA8, PALM
  The portion of the plasma membrane surrounding a dendritic spine. (Gene Ontology, GO_0032591)
uropod membrane: SCIMP
  The portion of the plasma membrane surrounding a uropod. (Gene Ontology, GO_0031259)
type iii intermediate filament: UPP2, PRPH
  A type of intermediate filament, typically made up of one or more of the proteins vimentin, desmin, glial fibrillary acidic protein (GFAP), and peripherin. Unlike the keratins, the type III proteins can form both homo- and heteropolymeric IF filaments. (Gene Ontology, GO_0045098)

Collection: COMPARTMENTS Curated Protein Localization Evidence Scores
